Reinforcement
Homo sapiens, Harmonizome dataset HuGE Navigator Gene-Phenotype Associations

Set type: phenotype
Association: gene-phenotype associations by automated GWAS curation
Measurement: genetic association by text-mining

Genes (9):
- ANKK1 (ankyrin repeat and kinase domain containing 1)
- DRD2 (dopamine receptor D2)
- FTO (FTO alpha-ketoglutarate dependent dioxygenase)
- HTR1A (5-hydroxytryptamine receptor 1A)
- HTR2A (5-hydroxytryptamine receptor 2A)
- MAOA (monoamine oxidase A)
- OPRM1 (opioid receptor mu 1)
- SLC6A3 (solute carrier family 6 member 3)
- SLC6A4 (solute carrier family 6 member 4)
